transmembrane transporter complex
Homo sapiens, Gene Ontology annotations

A transmembrane protein complex which enables the transfer of a substance from one side of a membrane to the other.

Identifier: GO:1902495
Parent terms: is a membrane protein complex; is a transporter complex
Child terms with annotated genes: monoatomic ion channel complex (294); respiratory chain complex I (46); respiratory chain complex III (13); respiratory chain complex IV (22); ATPase dependent transmembrane transport complex (62); S100A9 complex (1); mitochondrial pyruvate carrier complex (1)
Aspect: cellular component
Further genes annotated only to more specific terms: 428
Evidence codes: IBA biological aspect of ancestor; IDA direct assay; IEA electronic annotation; IPI physical interaction; NAS non-traceable author statement

Genes annotated directly (31):
- ACE2 (angiotensin converting enzyme 2): part of, IDA PMID:18424768
- ATP5F1A (ATP synthase F1 subunit alpha): part of, IEA
- ATP5F1B (ATP synthase F1 subunit beta): part of, IEA
- CHRNA10 (cholinergic receptor nicotinic alpha 10 subunit): part of, IBA
- CHRNA9 (cholinergic receptor nicotinic alpha 9 subunit): part of, IBA
- CLTRN (collectrin, amino acid transport regulator): part of, NAS PMID:26240152
- CNGA3 (cyclic nucleotide gated channel subunit alpha 3): part of, IDA PMID:24164424
- CNGB1 (cyclic nucleotide gated channel subunit beta 1): part of, IDA PMID:24164424
- CNGB3 (cyclic nucleotide gated channel subunit beta 3): part of, IDA PMID:24164424
- PDZK1IP1 (PDZK1 interacting protein 1): part of, IPI PMID:38057552
- SLC30A1 (solute carrier family 30 member 1): part of, IPI PMID:25657003; IPI PMID:26728129; IEA
- SLC30A10 (solute carrier family 30 member 10): part of, IPI PMID:26728129; IEA
- SLC30A2 (solute carrier family 30 member 2): part of, IPI PMID:25657003; IPI PMID:25808614; IPI PMID:26728129; IEA
- SLC30A3 (solute carrier family 30 member 3): part of, IPI PMID:25657003; IPI PMID:26728129; IEA
- SLC30A4 (solute carrier family 30 member 4): part of, IPI PMID:25657003; IPI PMID:26728129; IEA
- SLC30A5 (solute carrier family 30 member 5): part of, IPI PMID:19759014
- SLC30A6 (solute carrier family 30 member 6): part of, IPI PMID:19759014
- SLC30A7 (solute carrier family 30 member 7): part of, IPI PMID:15994300
- SLC30A8 (solute carrier family 30 member 8): part of, IPI PMID:32723473; IEA
- SLC3A1 (solute carrier family 3 member 1): part of, IPI PMID:32494597
- SLC3A2 (solute carrier family 3 member 2): part of, NAS PMID:10734121; IPI PMID:10903140; IPI PMID:30867591; IPI PMID:33758168; 2 more
- SLC5A2 (solute carrier family 5 member 2): part of, IPI PMID:38057552
- SLC6A19 (solute carrier family 6 member 19): part of, IDA PMID:18424768; NAS PMID:26240152
- SLC7A10 (solute carrier family 7 member 10): part of, NAS PMID:10734121
- SLC7A11 (solute carrier family 7 member 11): part of, IPI PMID:34880232
- SLC7A5 (solute carrier family 7 member 5): part of, IPI PMID:30867591
- SLC7A6 (solute carrier family 7 member 6): part of, IPI PMID:10903140
- SLC7A7 (solute carrier family 7 member 7): part of, IPI PMID:9878049
- SLC7A8 (solute carrier family 7 member 8): part of, IPI PMID:33758168
- SLC7A9 (solute carrier family 7 member 9): part of, IPI PMID:32494597
- ZACN (zinc activated ion channel): part of, IBA
